Organism: Homo sapiens
Source: Harmonizome

## negative regulation of cellular ph reduction
Any process that stops, prevents, or reduces the frequency, rate, or extent of a process that reduces the internal pH of a cell. (Gene Ontology, GO_0032848)
Genes: BCL2

## negative regulation of cilium assembly
Any process that stops, prevents or reduces the frequency, rate or extent of cilium assembly. (Gene Ontology, GO_1902018)
Genes: EVI5L, TBC1D30, TBC1D7

## positive regulation of synapse structural plasticity
Any process that activates, maintains or increases the frequency, rate or extent of synaptic structural plasticity. (Gene Ontology, GO_0051835)
Genes: CAMK1, CDC42, FRMPD4, SHANK3

## negative regulation of dna endoreduplication
Any process that stops, prevents, or reduces the frequency, rate or extent of DNA endoreduplication. (Gene Ontology, GO_0032876)
Genes: FBXW7, MRE11, SMC1A, SMC3, STAG2

## purine deoxyribonucleoside metabolic process
The chemical reactions and pathways involving any one of a family of organic molecules consisting of a purine base covalently bonded to a sugar deoxyribose (a deoxyribonucleoside). (Gene Ontology, GO_0046122)
Genes: ADA, DGUOK

## positive regulation of macrophage fusion
Any process that activates or increases the frequency, rate or extent of macrophage fusion. (Gene Ontology, GO_0034241)
Genes: ADAM9, DCSTAMP, OCSTAMP

## gamma-delta t cell differentiation
The process in which a relatively unspecialized hemopoietic cell acquires specialized features of a gamma-delta T cell. A gamma-delta T cell is a T cell that expresses a gamma-delta T cell receptor complex. (Gene Ontology, GO_0042492)
Genes: JAG2

## granulocyte colony-stimulating factor signaling pathway
A series of molecular signals initiated by the binding of the cytokine granulocyte colony-stimulating factor (G-CSF) to a receptor on the surface of a cell, and ending with regulation of a downstream cellular process, e.g. transcription. G-CSF binds to the receptor (CSF3R). (Gene Ontology, GO_0038158)
Genes: JAGN1

## histone h2a-t120 phosphorylation
The modification of histone H2A by the addition of a phosphate group to a threonine residue at position 120 of the histone. (Gene Ontology, GO_1990245)
Genes: DCAF1

## negative regulation of protein polyubiquitination
Any process that stops, prevents or reduces the frequency, rate or extent of protein polyubiquitination. (Gene Ontology, GO_1902915)
Genes: OTUB1, PARP10, TRIP12, UBR5

## regulation of potassium ion import
Any process that modulates the frequency, rate or extent of potassium ion import. (Gene Ontology, GO_1903286)
Genes: ATP1B1, ATP1B2, ATP1B3

## positive regulation of monocyte extravasation
Any process that activates or increases the frequency, rate or extent of monocyte extravasation. (Gene Ontology, GO_2000439)
Genes: CCR2

## regulation of nadp metabolic process
Any process that modulates the frequency, rate or extent of NADP metabolic process. (Gene Ontology, GO_1902031)
Genes: ME1, ME2, PGAM1

## positive regulation of gap junction assembly
Any process that activates or increases the frequency, rate or extent of gap junction assembly. (Gene Ontology, GO_1903598)
Genes: ACE2, AGT, CAV1

## regulation of interleukin-4 biosynthetic process
Any process that modulates the frequency, rate or extent of the chemical reactions and pathways resulting in the formation of interleukin-4. (Gene Ontology, GO_0045402)
Genes: CD86, IRF4, ZFPM1

## axial mesodermal cell fate specification
The process in which a cell becomes capable of differentiating autonomously into an axial mesoderm cell in an environment that is neutral with respect to the developmental pathway; upon specification, the cell fate can be reversed. (Gene Ontology, GO_0048327)
Genes: NODAL

## fertilization, exchange of chromosomal proteins
Replacement of sperm-specific chromosomal proteins with somatic histones, to allow the paternal genome to acquire a nucleosomal chromatin organization compatible with nuclear activity. (Gene Ontology, GO_0035042)
Genes: TNP1

## negative regulation of isoprenoid metabolic process
Any process that stops, prevents, or reduces the frequency, rate or extent of the chemical reactions and pathways involving isoprenoid. (Gene Ontology, GO_0045827)
Genes: AKR1C3

## negative regulation of interleukin-1 secretion
Any process that stops, prevents, or reduces the frequency, rate or extent of the regulated release of interleukin-1 from a cell. (Gene Ontology, GO_0050711)
Genes: APOA1, GAS6, NLRP12, NLRP3

## box c/d snorna processing
Any process involved in the conversion of a primary box C/D type small nucleolar RNA (snoRNA) transcript into a mature box C/D snoRNA. (Gene Ontology, GO_0034963)
Genes: FBL

## aldonic acid metabolic process
The chemical reactions and pathways involving aldonic acid, a monocarboxylic acid with a chain of three or more carbon atoms, derived from an aldose by oxidation of the aldehydic group. (Gene Ontology, GO_0019520)
Genes: IDNK, PGD

## monoubiquitinated histone deubiquitination
The removal of the ubiquitin group from a monoubiquitinated histone protein. (Gene Ontology, GO_0035521)
Genes: ASXL1, BAP1, MYSM1, USP16

## maturation of 5s rrna
Any process involved in the maturation of a precursor 5S ribosomal RNA (rRNA) molecule into a mature 5S rRNA molecule. (Gene Ontology, GO_0000481)
Genes: SART1

## regulation of serotonin uptake
Any process that modulates the frequency, rate or extent of the directed movement of the monoamine neurotransmitter serotonin into a cell. (Gene Ontology, GO_0051611)
Genes: GPM6B, NOS1, SNCA

## diadenosine tetraphosphate metabolic process
The chemical reactions and pathways involving diadenosine tetraphosphate, a derivative of the nucleoside adenosine with four phosphate groups attached. (Gene Ontology, GO_0015965)
Genes: GARS1, KARS1

## regulation of l-dopa biosynthetic process
Any process that modulates the frequency, rate or extent of L-dopa biosynthetic process. (Gene Ontology, GO_1903195)
Genes: PARK7

## histone h2a-k15 ubiquitination
The modification of histone H2A by addition of ubiquitin group at lysine 15 (H2A-K15) in metazoans, and at the equivalent residue in other organisms. Monoubiquitin is first attached to H2A-K15 and K63-linked ubiquitin chains are then extended from this monoubiquitin. (Gene Ontology, GO_0036352)
Genes: RNF168

## regulation of postsynaptic membrane organization
Any process that modulates the frequency, rate or extent of postsynaptic membrane organization. (Gene Ontology, GO_1901626)
Genes: APOE, CRIPT, RAPSN

## adrenal chromaffin cell differentiation
The process in which a relatively unspecialized cell acquires specialized structural and/or functional features of an adrenal chromaffin cell. An adrenal chromaffin cell is a neuroendocrine cell that stores epinephrine secretory vesicles. (Gene Ontology, GO_0061104)
Genes: ASCL1, INSM1

## growth involved in heart morphogenesis
Developmental growth that contributes to the shaping of the heart. (Gene Ontology, GO_0003241)
Genes: MESP1, NOTCH1, S1PR1


Collection: GO Biological Process Annotations 2015
